Organism: Danio rerio
Source: Gene Ontology annotations
Aspect: biological process
Evidence codes: IBA biological aspect of ancestor; IEA electronic annotation; IMP mutant phenotype

Genes annotated directly (2):
- dis3 (DIS3 exosome endoribonuclease and 3'-5' exoribonuclease): involved in, IEA
- rnaset2 (ribonuclease T2): acts upstream of or within, IMP PMID:21199949

Genes annotated directly: involved in, IBA (5):
exosc9 exosc5 exosc6 xrn1 dis3l

GO term: rRNA catabolic process
The chemical reactions and pathways resulting in the breakdown of rRNA, ribosomal RNA, a structural constituent of ribosomes.
Identifier: GO:0016075
Synonyms: rRNA breakdown; rRNA catabolism; rRNA degradation
Parent terms: is a RNA catabolic process; is a rRNA metabolic process
